# centromeric DNA binding

Organism: Canis lupus familiaris
Source: Gene Ontology annotations
Aspect: molecular function
Evidence codes: IBA biological aspect of ancestor; IEA electronic annotation

Binding to a centromere, a region of chromosome where the spindle fibers attach during mitosis and meiosis.

Genes annotated directly (3):
- CENPC (centromere protein C): enables, IEA; IBA
- MLH3 (mutL homolog 3): enables, IBA
- MSH2 (mutS homolog 2): enables, IEA

Identifier: GO:0019237
Synonyms: centromere binding
Parent terms: is a sequence-specific double-stranded DNA binding
